Organism: Drosophila melanogaster
Source: Gene Ontology annotations
Aspect: biological process
Evidence codes: IEP expression pattern; IMP mutant phenotype; TAS traceable author statement

Genes annotated directly (12):
- aos (argos): involved in, IMP PMID:15893978
- bnl (branchless): involved in, IEP PMID:12062107
- btl (breathless): involved in, IEP PMID:12062107
- cad (caudal): involved in, IMP PMID:15893978
- dac (dachshund): involved in, TAS PMID:11494318
- Dll (Distal-less): involved in, TAS PMID:11494318
- dpp (decapentaplegic): involved in, IMP PMID:15893978
- dsx (doublesex): involved in, IMP PMID:11245569
- en (engrailed): involved in, IMP PMID:15893978
- esg (escargot): involved in, IMP PMID:8620833
- hh (hedgehog): involved in, IMP PMID:15893978
- tkv (thickveins): involved in, IMP PMID:15893978

Further genes annotated to more specific terms (38):
abd-A Abd-B bsk Btk ci Dr Egfr Fas2 hep ix ken lbe lbl lz Myo31DF Myo61F mys N otk otk2 PDZ-GEF pnt ptc puc Pvr
Rab5 rho rpr S scaf sim slpr spi TfAP-2 tnc Uvrag Vps25 wg

GO term: genital disc development
Progression of the genital imaginal disc over time, from its initial formation through to its metamorphosis to form the adult terminalia, comprising the entire set of internal and external genitalia and analia. Both sexes of Drosophila have a single genital disc formed from the female and male genital primordia, and the anal primordium. The anal primordium develops in both sexes, forming either male or female analia. However, only one of the genital primordia develops in each sex, forming either the male or the female genitalia.
Identifier: GO:0035215
Parent terms: is a imaginal disc development
Child terms with annotated genes: genital disc morphogenesis (22); imaginal disc-derived genitalia development (27); analia development (6); genital disc pattern formation (8); determination of genital disc primordium (10); genital disc sexually dimorphic development (5)
